Organism: Macaca mulatta
Source: Gene Ontology annotations
Aspect: biological process
Evidence codes: IEA electronic annotation

Genes annotated directly (2):
- FN1 (fibronectin 1): involved in, IEA
- STK4 (serine/threonine kinase 4): involved in, IEA

GO term: positive regulation of substrate-dependent cell migration, cell attachment to substrate
Any process that activates or increases the frequency, rate or extent of substrate-dependent cell migration, cell attachment to substrate.
Identifier: GO:1904237
Synonyms: positive regulation of substrate-bound cell migration, cell attachment to substrate; up regulation of substrate-bound cell migration, cell attachment to substrate; up regulation of substrate-dependent cell migration, cell attachment to substrate; up-regulation of substrate-bound cell migration, cell attachment to substrate; up-regulation of substrate-dependent cell migration, cell attachment to substrate; upregulation of substrate-bound cell migration, cell attachment to substrate
Parent terms: is a positive regulation of cell-substrate adhesion; is a positive regulation of cell migration; is a regulation of substrate-dependent cell migration, cell attachment to substrate
Regulates: positively regulates substrate-dependent cell migration, cell attachment to substrate
